Disease: GAND syndrome
Species: Rattus norvegicus
Database: Alliance of Genome Resources disease annotations
Description: An autosomal dominant intellectual developmental disorder that is characterized by global developmental delay apparent from infancy, with motor delay and moderate to severely impaired intellectual development and that has material basis in an autosomal dominant mutation of the GATAD2B gene on chromosome 1q21.3.
Identifier: DOID:0070048
Synonyms: autosomal dominant intellectual developmental disorder 18; autosomal dominant mental retardation 18; autosomal dominant non-syndromic intellectual disability 18; GAND; MRD18; SEVERE INTELLECTUAL DISABILITY-POOR LANGUAGE-STRABISMUS-GRIMACING FACE-LONG FINGERS SYNDROME
Parent terms: is a autosomal dominant intellectual developmental disorder
Evidence codes: IEA electronic annotation

Associated genes (1):
- Gatad2b (GATA zinc finger domain containing 2B): implicated via orthology, IEA based on GATAD2B (Hsa), Gatad2b (Mmu)
